# carcinoma, squamous cell; mouth neoplasms

Organism: Homo sapiens
Source: Harmonizome dataset GAD Gene-Disease Associations
Set type: disease
Association: gene-disease associations curated from genetic association studies
Measurement: genetic association by data aggregation from genome-wide association and other genetic association studies

disease cluster belonging to disease group cancer (Genetic Association Database)

Genes (30):
ACE, AGT, CCND1, CDKN2A, CXCL12, CXCL8, CYP1A1, GSTM1, GSTP1, GSTT1, IL10, IL1B, IL4, IL6, KRAS, LEP, LEPR, LTA, MICA, MYC, PTGS2, SPP1, SULT1A1, TNF, TNFRSF1A,
TNFRSF1B, XRCC1, XRCC2, XRCC3, XRCC4
